mmu-miR-327 (microRNA 327)
Mus musculus, RegNetwork

Targets (163):
1700018B08Rik, 4930483J18Rik, 5430401F13Rik, Aplp1, Armcx2, Ascc2, Aspa, Atp1a1, Atxn2l, B4galnt1, B4galt2, BC018242, BC053749, BC057079, Borcs6, Bpifb2, Bsnd, Cabs1, Catsper4, Ccdc91, Cd248, Cd37, Cdr2, Champ1, Chkb,
Chmp4b, Ckap5, Clasp2, Cmss1, Col18a1, Cops4, Cpt1c, Dcaf1, Dcp2, Dctd, Ddx52, Dennd2b, Derl1, Dgkg, Dgkk, Dok4, Drp2, Dynap, Eef1g, Eif2b2, Eif2s1, Eif4ebp3, Elapor1, Ep300, Epha7,
Exoc3l2, Fbxo44, Foxo4, Gadd45a, Gas5, Get3, Gm128, Gmppb, Gpatch2, Gpx2, Grik3, Gtf2e2, Hamp, Has2, Hddc3, Hmgn3, Hnrnph2, Igsf5, Il24, Inhbe, Kcnh2, Klk4, Krt16, Ky, Larp1,
Lepr, Llgl2, Lmnb1, Lrrc28, Ltn1, Mix23, Mpc2, Mpp3, Mtcp1, Mybphl, Naga, Nampt, Nars1, Nfkb2, Nme6, Nono, Nr2c2ap, Nrl, Nup98, Olr1, Otud3, Paf1, Pak4, Palm, Pbx2,
Pdap1, Pdia6, Per1, Phtf1, Pi4kb, Pick1, Plin2, Plxnb1, Ppia, Pramel17, Prep, Psmd3, Ptp4a3, Pus10, Pygm, Rab5if, Ranbp9, Rbx1, Rgs4, Rhox2e, Rnf43, Rras, Sdf2l1, Sfpq, Sgms1,
Sh2d6, Skap1, Skor1, Slc24a2, Slc25a22, Slc36a1, Slc43a2, Smim41, Smyd4, Snrpd1, Spmip8, Spry1, Spsb4, Srgap2, Srgap3, Stoml1, Tcl1b2, Tcn2, Tex14, Tex261, Tmem178b, Tmod1, Trappc10, Trpm8, Tsc22d4,
Ttc14, Ttll4, Vcan, Vsig4, Xkr9, Yeats4, Ypel3, Ywhaq, Zbtb10, Zbtb14, Zdhhc16, Zfp64, Zkscan2
